# DACH2 (dachshund family transcription factor 2)

Organism: Homo sapiens
Source: ChEA3 tissue library, ovary
Content: genes co-expressed with the factor in samples of this tissue

Co-expressed genes (300):
BMPER, OR3A5P, RRN3P2, LRRC9, GTF2IP5, ADAM30, ANKRD18CP, PPM1E, KIF27, UBE2Q2P6, CTAGE6, HNRNPKP2, ANK2, TXNDC8, SLC9A9, PSG8, PTPRO, BMS1P1, STXBP5L, RPL9P18, SPATA31C1, GLRA4, DSG1, CATSPER2P1, CCDC73,
SCN10A, NPIPB8, HFM1, AC108868.3, CTAGE16P, LRTM3, GPHRA, MYO1H, LRRC37A11P, ZNF658B, ODAD2P1, SMG1P4, FABP5P3, CNTNAP5, PLAG1, DNAI3, DNAH12, ULK4P2, TRAV14DV4, REXO1L6P, RP11-561N12.2, TRIM42, RGPD8, RP4-614C10.3, ADAD1,
NPIPB9, ATP13A5, OR2D2, BMS1P2, SPAG17, PARGP1, SDR16C6P, OR2T6, ANKRD20A8P, RP11-114H24.2, ST18, NXPH1, LIPM, OR14C36, FRMD7, GSTA6P, CH17-13I23.1, TPTE2, GSTA12P, SLC9B1P4, MORC1, NF1P1, AC104389.32, ADAM7, ZNF72BP,
OR10K1, DNAH3, OR5K4, SULT1C3, AC093642.5, RP11-294C11.11, NF1P2, OR8K1, RP11-294C11.1, RGPD1, AMBN, TARDBPP2, UBTFL5, OR2T2, UGT2B28, DEFB109A, SPMIP7, OR52N1, RP11-45D17.1, IGKV2-26, OR2M3, POTEB2, RP11-294C11.8, OR1L4, DEFB105B,
OR10K2, TSBP1, OR52I2, MUSK, OR4H12P, RP11-626K17.5, UBTFL2, OR10J3, CHIA, MROH9, OR4K11P, NAIP, OR4Q3, RP11-481N16.1, SLC9B1P3, PPIAL4E, RP11-1396O13.14, RP11-72M10.2, RP11-163O19.10, RP13-157F18.2, KIR3DL1, IL22, KRTAP19-1, OR4A47, SLC9B1P2,
OR2M1P, LRRC72, OR52B4, OR10J1, ASAH2, OR4K5, OR10W1, KRABD5P1, MTCO3P23, OR2T4, DEFB108A, IGKV2D-26, OR52A4P, TAS2R16, CASP1P2, SLCO6A1, ANKRD20A1, PTPN20CP, OR6C4, UGT2B24P, POTEG, OR6C75, OR6K3, ASIC5, UGT2B25P,
GYPB, CYLC1, OR51G1, OR10J4, DEFB106B, OVCH1, OR2T3, MCF2, MUC7, PLSCR5, OR4P4, AC006548.19, OR4F7P, ADGRG4, PPP1R3A, WDR64, SLC26A5, ELAVL4, DEFB109B, SLC25A31, OR2T5, OR4F3, KRTAP20-3, OR4F17, HTR7,
OR6K4P, FRMPD2B, DEFB128, RP4-614C10.4, RP11-96F8.1, SPANXN4, AKAP17BP, ACCSL, RP11-527L4.9, OR10A5, TCP11X3P, OR52D1, RP11-144A16.3, DEFB108D, TRIM51G, REG1B, DEFB108B, GOLGA6L6, IFNA4, AC079395.1, ADH5P4, NF1P7, OR4N2, OR4C5, OR12D1,
SSU72L3, TMIGD1, GRXCR1, GUCY2F, CSN2, POTEB, SMG1P5, OR4F21, NBPF6, OR2T34, POTEC, BPIFC, RFX6, GOLGA8DP, OR4K1, OR52B2, MUC17, OR4F4, OR2AK2, DDX4, OR4C7P, TCP11X1, OR10A4, ENTHD1, SPATA31A1,
ANKRD31, CUBNP1, POTEB3, TMPRSS11F, RP11-667F9.1, PDE6C, OR9K2, PRAMEF25, TRIM51JP, CPO, AMYP1, TRIM64C, BMS1P15, OR52J3, SEMG1, ANKRD20A17P, RP11-513D4.1, OR6C3, CDH12P2, DEFB107B, CTBP2P1, RP11-755J8.1, LRRC37A4P, FAM106C, TCP11X2,
PRAMEF11, RP11-403I13.4, RP11-294C11.9, SMR3A, PRAMEF6, GPR139, GPRC6A, SLC9C2, TRIM77BP, ERVV-1, OR5K3, RP11-358N4.6, OR8B12, GABRR3, RGPD4, SPATA31D4, KIR3DP1, OR8A1, PPIAL4F, CASP12, SLFN14, TRIM53CP, NPSR1, BMS1P13, PLCZ1,
MGAM2, GSTA3, OR51D1, AC068279.3, RIT2, POTEH, CR1L, IGKV1OR1-1, OR4X1, SLC9C1, UOX, RP11-652G5.2, CC2D2B, OR2T1, TPTE2P3, OR4K8P, HNRNPA3P4, AC125634.1, CR848007.2, OR52E2, OR4B1, NBPF12, OR1N2, SPATA31D3, OR2H1
